JMSU1
Homo sapiens, Harmonizome dataset CCLE Cell Line Gene Expression Profiles

A immortal human urinary bladder-derived cell line cell that has the characteristics: Human cell line derived from urinary bladder carcinoma. Derived from ascites. (Cell Line Ontology, CLO_0050846)

Set type: cell line
Association: gene-cell line associations by differential expression of gene across cell lines
Measurement: gene expression by microarray

High expression (282):
METTL22, USP7, HAPSTR1, PMM2, TMEM186, CARHSP1, LY6K, NOL7, KIF13A, SMG5, NUP153, MCUR1, DTNBP1, SIRT5, C19orf25, CKAP2L, IQGAP3, BRF2, E2F3, ZC3H7A, PLPBP, RANBP9, WDR18, NUDT5, ERLIN2,
HACL1, CSTF2T, PTPN23, SAP25, SAP130, CAND2, TPM3, METTL4, PPP4R1, RNF182, MBOAT1, CLEC16A, PDE4DIP, IP6K1, USP14, TRAF2, FGD5-AS1, THBS2, DONSON, COTL1, ANGPTL7, BCORL1, SMG9, RBSN, AGO1,
MRTO4, HDGFL2, MAP3K14, MEX3D, MOK, NUBP1, NR5A2, ERCC3, TEKT2, HYI, PKN3, EPG5, NEXN-AS1, PTPRF, NUP62, GPR39, HDGF, PHETA2, POLR2D, ELF4, SFMBT1, ZWINT, KHSRP, PCID2, UAP1,
CRTC2, DUSP12, SEH1L, CEP192, RBM24, TTL, SHC1, INTS11, SF3B4, S1PR1, AFAP1, SERTAD2, NEDD4L, FSD1, IFRD2, OXTR, LMNA, LARP4B, ATXN2, PRPF3, FCHSD1, WASF2, SPIRE1, CCDC93, TMEM14C,
KDM1B, PLRG1, GINS4, ERVFRD-1, TDRD9, FGFR1, DUSP7, SF3A1, IPO5, FAM168B, LOC100288637, EXOSC10, SNRNP200, HNRNPF, LSS, RBM17, SBNO2, DUSP1, IER2, PSMD4, ARHGEF2, LOC100630918, FZD2, DDX50, PEX14,
DOP1B, MIR23AHG, INTS3, NMT1, CCNF, CARD18, CLSPN, GJC1, NR2C2, CDKAL1, CDCA8, DEDD, DYNC2I2, FEZ2, YY1AP1, DEK, IL13RA2, EPHA2, CDC20, PPP3CB, GATB, LRRC8D, ARHGAP26, OTUD4, MKX,
RANGAP1, PRCC, VPS72, SFRP1, NXPH2, ILF2, STMN1, WWC2, TYMS, CEP76, FBLN2, POC1A, TSN, FGF5, LOC100130357, FOXD1, EVC2, TMPRSS15, HERC4, MARCHF1, ZFP57, POLR3A, TRIP12, ICE1, MB21D2,
LPIN1, TULP3, ROBO3, KLF6, MICU1, PYGO2, MAGEA10, RUVBL1, KLF10, LOC375196, CLDN11, FMNL3, DNAJC8, LRIG1, STK40, DHX30, ATG7, DAW1, FAF1, FDPS, TRAIP, TMEM201, CCT3, ANKRD33B, PHC2,
ADPRS, KLF11, MTOR, ELAVL2, PPP2R1B, DNAJB12, HSPA8, C5orf58, SGTA, NOCT, CDYL2, RASSF1, NCKIPSD, BMS1, OCRL, UBE2J2, RRP9, RALBP1, CSNK1E, DNAAF11, SF3A3, RNF144B, SIK2, RUSC1, LOC100286925,
GLI2, PEX26, ENSA, WDR4, MCL1, CHMP1B, ECD, ESX1, CHTOP, ZIC5, ITSN1, PMF1, PI4KB, CUL4A, ARMC6, GTF2F1, TOE1, LRRC42, NOL9, WDR5, HJURP, CD83, RPRD2, CDCA3, GATAD2B,
UHMK1, ELF2, TIPE1, HIVEP1, GDF10, BCL9, NDC80, STK11, TDRKH, TLE4, RANBP3, HECTD3, TMCO4, SIRT1, ALDH1A2, AMMECR1L, ZSWIM8, MCM10, GTPBP4, BCAR1, H1-0, BDNF, VPS26A, ZZZ3, MELK,
LTF, LPIN2, HSPG2, RNF220, CNNM3, ZFHX4, RAD54L

Low expression (498):
UBR3 OR10H3 XIRP1 RCSD1 HRG ALOX15 ERC2-IT1 NKAIN1 ENGASE TARS3 TM4SF5 PSD2 LRRC56 VPS13C ASIC4 LOC401176 TMIGD2 SALL3 DNAH6 RNF111 CPN1 GPR4 CLEC1B C12orf42 LMF1
SPRY3 CRISP1 RPS20 PRR23E TLE3 PAX4 GABBR2 FSTL4 DEFB119 RNASET2 ZC3H13 UFSP1 GUCY1B2 IL1RAPL2 LOC100506498 TRAV30 KRT1 YPEL3 IL36RN LOC100506331 BTNL8 AKAP6 ZSCAN32 F5 LOC100288123
ZNF626 HTRA3 APLNR WAS GRID1 ZFP41 ZNF174 F9 CD4 ARHGAP25 CYP3A7 FUT2 PTK2B HSD3B1 MAPT-AS1 CD101 NOX3 CD1B ST20-AS1 PROP1 FOXF1 PTCHD1 SEC16B ATP8B4 DIP2C-AS1
CLDND2 PTK6 DGCR5 C10orf95 LOC643355 PLEKHG6 THBD CAPN6 OMG KCNJ2-AS1 SHE CYLC2 EFNA2 SLAMF7 TMEM121 MBL1P COL9A1 DNAJA3 CES2 DLX3 CD6 LINC00308 OLAH RNASE2 HAPLN2
ACADSB SYNDIG1 NUDT16L1 VWA5B1 ALDOB UPK1B SERPINA5 LINC00327 ZBTB7C PDPN WFDC1 RHCE POU2AF2 INTS6-AS1 CA6 TRAV39 OSM LINC00615 ADAMTS15 SPRR2G SRMS NHLRC4 BEST1 POLR3E FLJ39080
HUS1 ZNF213 SH2D4B LRTM1 OR14J1 RAB2A GP1BA CLEC4E NRAD1 MSTN NCKAP1L FHAD1 ABCG1 BCL2L14 ABCC13 PCDHGB5 CDH9 TOMM7 APOD ADAM18 CYP11B1 ATRAID ALKAL2 CFAP221 LOC441204
MAPT PCDHA2 RO60 LINC00320 FRMPD1 GRIK1-AS1 TAAR8 GPR52 ZNF792 SHISA9 OR7C1 TPH2 SIGLEC5 MGRN1 WFIKKN1 GLDN SLC34A3 GJB4 ST20 IP6K3 TMOD1 NPPA SRL LOC100507501 LOC440704
ZNF81 MAPK4 PTPN7 CCDC33 UBN1 CCL25 NCCRP1 MEI1 CNN1 HTR1F SCTR CACNG3 SEMA4A SPATA32 CHST5 PORCN CASR NOS1 OR12D2 ZNF253 SEMA5A AGTR2 RTL3 OFCC1 USH2A
HSD17B12 LOC100289098 NRG2 CASC15 GLYAT PATE1 CCL19 GREB1 LOC100506446 TMED4 ZNF263 LOC100506354 MUC5AC ATP1A3 HDC AANAT LOC100505710 SPDYE1 LINC00685 AHCYL2 CPN2 NOX1 CAMKV KCTD16 ZNRF4
WSCD1 ST3GAL5 STOML3 BMX NEUROD6 SARAF CLEC4GP1 COX7B SERPINB10 LOC284379 NCAN TSPAN9 TECRL ACP3 CCR5 LOC284395 HSPB3 SEC61G ADAMTS13 GPR156 TINAG KLK1 NR1H4 RNF217-AS1 LOC286059
NPY6RP AADACL2 TRAV8-3 IFI27L1 CYP4F12 ATP13A4 TPPP PLIN1 SSX3 C1RL-AS1 SLC1A6 KCNAB2 SOFU1 CCT6B SPINK1 KCNK13 KCNQ3 TRAPPC6A UGT2B15 PIWIL1 ZNF501 CEACAM7 ZNF175 SPATA31G1 CETN1
SERPINA9 PXT1 PNLDC1 CPLX3 OVGP1 CHP2 KCNJ5 MICU2 SPI1 ALOX12P2 LOC145837 HOXA-AS2 P2RX2 CACFD1 DENND1C NAT2 RHAG NXPE4 TNFRSF14 MPC1 CXCR6 DHDH SLC22A14 CFAP74 CBLN3
ATP1A2 CLCA3P PRKCB LOC286149 PCSK4 GLT1D1 LRRC74A CCDC62 EXOC3L2 ACAN CRYL1 LINC00347 TRPM6 LYVE1 SOX10 ZNF91 LCN8 IL21 SLC5A10 ZNF277 ATP10B IL2RG LIPF SPATA19 LOC100506813
USP8 NXN TMEM86A EMX2OS HR PCDHB12 ITGB3 CDCA7L SLC25A18 LINC00487 REG1A IGBP1 WFDC9 CPNE7 TLL2 ARPP21 RIMS4 GSX1 CCDC78 OR52D1 TRPC6 LY6S-AS1 CXCL13 ODR4 MYOZ1
KCNV2 MTSS1 OFD1 MYCBPAP CCNYL2 PIRT SYN1 FUT3 ZNF280A LRCH4 CHRM5 PARP6 SACK1E PLCXD1 CCL17 SOX6 ADHFE1 LOC100507642 ARSA MAPK8IP2 S100A12 ACBD3 RNF39 SLC22A9 MDGA1
ENPP2 EPX LINC00208 CFAP57 MARCHF9 CX3CR1 TEX11 MRGPRX2 KCNN3 SDR39U1 ZNF92 SYNE4 LOC100505920 PLAAT5 GNGT2 STAMBP AMZ1 KIF2B SARM1 KCNS2 ATP10A LOC645188 PLPPR2 TPO ZNF675
ARRB1 CFAP47 ITIH6 SHANK3 CYSLTR1 MORF4L1 ZNF585B CRYBB1 MAP2K4 MCF2L PHGR1 IL33R SLC30A3 GDPD5 UNC13A RNF112 ENTPD1 OR8B8 TMEM150A LOC284578 NLGN3 FTHL17 ICE2 ZNF500 LCP2
MAP4K1 ZNF680 TTBK1 CELF6 NAA60 TUBGCP5 WNT4 TSPAN7 KCNA2 CSNK1G2-AS1 LRRC25 RHOJ CDHR5 ZNF563 CGA ZNF843 ZMAT4 ZNF688 ZNF572 PCDHB4 CCPG1 SPARCL1 CCDC172 BMP8B NSG1
PF4 ERVW-1 ASXL3 CYP4Z1 INKA2 SBSPON LINC01588 TBX20 GUCA2A TUBA8 LOC731424 CYP1A1 TTLL10 POMC CEND1 MVB12B LMX1A KLHL6 KRT82 LOC574538 PRDM9 LMO1 NKG7 CCR7 C1QC
IAPP MRPS21 TMED3 LOC100507520 FAM181B GPR6 TMEM252 ORC5 CHL1-AS2 PLN OR1J2 ATOSA C6orf15 SLAMF6 LY6E FSIP2 SLAMF9 SYCE3 PDGFRB NAGLU TREM1 LOC100506371 MLYCD
